Organism: Homo sapiens
Source: Probes & Drugs

Targets (4):
- LMNA (lamin A/C): biochemical pActivity 4.75
- TP53 (tumor protein p53): biochemical pActivity 4.75
- MAPT (microtubule associated protein tau): biochemical pActivity 4.85
- POLB (DNA polymerase beta): biochemical pActivity 4.05

Compound: PD228710
